PMVK (Homo sapiens): relations recorded in curated interaction databases

PMVK interacts with ACE2 (BioGRID) [PMID 36057605]; ARL6IP6 (IntAct/BioGRID) [PMID 26186194, 28514442, 33961781]; ATG12 (HPRD) [PMID 11825910]; ATG7 (HPRD) [PMID 11825910]; BLMH (BioGRID) [PMID 35271311]; CCNF (BioGRID) [PMID 33729478]; CCR1 (BioGRID) [PMID 33961781]; CCT8L2 (BioGRID) [PMID 33961781]; CENPH (IntAct/BioGRID) [PMID 17353931]; CENPW (BioGRID) [PMID 33961781]; COG3 (BioGRID) [PMID 35271311]; COMT (BioGRID) [PMID 35831314]; CTSV (BioGRID) [PMID 35271311]; DDIT4L (IntAct/BioGRID) [PMID 32296183]; DDX1 (BioGRID) [PMID 35831314]; DDX39A (BioGRID) [PMID 32393512]; DNAAF10 (BioGRID) [PMID 22939629]; DSC1 (BioGRID) [PMID 35271311]; DSG1 (BioGRID) [PMID 35271311]; DUSP14 (BioGRID) [PMID 35271311]; EEF1AKMT3 (BioGRID) [PMID 33961781]; ESR2 (BioGRID) [PMID 29509190]; FBXL9P (BioGRID) [PMID 33961781]; FGB (IntAct/BioGRID) [PMID 28514442, 33961781]; FSD1 (IntAct/BioGRID) [PMID 28514442].
PMVK interacts with FYTTD1 (IntAct/BioGRID) [PMID 28514442]; GABARAP (HPRD) [PMID 11825910]; GABARAPL2 (HPRD) [PMID 16303767]; GOT1 (BioGRID) [PMID 33961781]; GSX1 (BioGRID) [PMID 33961781]; GTF2E2 (IntAct/BioGRID) [PMID 28514442, 33961781]; HNRNPCL2 (BioGRID) [PMID 33961781]; HSCB (IntAct/BioGRID) [PMID 28380382]; HSPB8 (BioGRID) [PMID 33961781]; KCTD14 (BioGRID) [PMID 33961781]; KRTAP3-2 (BioGRID) [PMID 35271311]; LAMTOR5 (BioGRID) [PMID 35271311]; LGI1 (BioGRID) [PMID 33961781]; LRRK2 (IntAct) [PMID 31046837]; LSM12 (BioGRID) [PMID 35831314]; LSM7 (BioGRID) [PMID 35271311]; MAP1LC3B (HPRD) [PMID 16303767]; MAPKBP1 (BioGRID) [PMID 35271311]; MAPT (BioGRID) [PMID 36634849]; MAX (BIND) [PMID 12808131]; MBD5 (IntAct/BioGRID) [PMID 26186194, 28514442, 33961781]; MCPH1 (BioGRID) [PMID 29150431]; MKI67 (IntAct/BioGRID) [PMID 26949251]; MLF2 (IntAct/BioGRID) [PMID 17353931]; MPDU1 (IntAct/BioGRID) [PMID 17353931].
PMVK interacts with MRI1 (BioGRID) [PMID 35831314]; MVK (BioGRID) [PMID 35831314]; MYC (BIND) [PMID 12808131]; NCAPH (BioGRID) [PMID 35271311]; NKD2 (IntAct/BioGRID) [PMID 28514442]; NPPA (IntAct/BioGRID) [PMID 28514442, 33961781]; NUP88 (BioGRID) [PMID 35271311]; ODAPH (IntAct/BioGRID) [PMID 28514442, 33961781]; PINK1 (BioGRID) [PMID 33961781]; PIP (BioGRID) [PMID 35271311]; PITPNA (IntAct/BioGRID) [PMID 17353931]; PITRM1 (BioGRID) [PMID 35831314]; PKP1 (BioGRID) [PMID 35271311]; PLBD1 (BioGRID) [PMID 33961781]; PSAP (BioGRID) [PMID 35271311]; PSG11 (BioGRID) [PMID 33961781]; PTPRF (BioGRID) [PMID 35831314]; QKI (BioGRID) [PMID 33961781]; RAB12 (BioGRID) [PMID 35831314]; RASGRF2 (BioGRID) [PMID 17353931]; RDH12 (IntAct/BioGRID) [PMID 28514442]; RGS20 (IntAct/BioGRID) [PMID 17353931]; RPN2 (BioGRID) [PMID 36168628]; S100A7 (BioGRID) [PMID 35271311]; SARAF (BioGRID) [PMID 33961781].
PMVK interacts with SCNM1 (IntAct/BioGRID) [PMID 26186194, 28514442, 33961781]; SDHA (IntAct/BioGRID) [PMID 29128334]; SETD3 (IntAct/BioGRID) [PMID 28514442]; SFN (BioGRID) [PMID 35271311]; SLC25A32 (IntAct/BioGRID) [PMID 26186194, 28514442, 33961781]; SLC25A35 (IntAct/BioGRID) [PMID 26186194, 28514442]; SLC37A4 (BioGRID) [PMID 33961781]; SNRNP27 (IntAct/BioGRID) [PMID 28514442, 33961781]; SOX2 (BioGRID) [PMID 34732716]; SSB (IntAct/BioGRID) [PMID 17353931]; TAF1 (BIND) [PMID 12808131]; TBPL1 (IntAct/BioGRID) [PMID 17353931]; THOP1 (BioGRID) [PMID 35831314]; TIPARP (BioGRID) [PMID 35439318]; TRIM29 (BioGRID) [PMID 35831314]; TRIM67 (BioGRID) [PMID 36215168]; UBFD1 (BioGRID) [PMID 35831314]; UBXN6 (BioGRID) [PMID 33961781]; UPK1A (BioGRID) [PMID 33961781]; VCAM1 (IntAct) [PMID 22623428]; VPS25 (BioGRID) [PMID 35271311]; WDR4 (BioGRID) [PMID 35831314]; ZC3HC1 (BioGRID) [PMID 33961781]; ZNF177 (IntAct/BioGRID) [PMID 32296183]; ZRANB1 (BioGRID) [PMID 35944360].